# PTK6 (protein tyrosine kinase 6)

Organism: Homo sapiens
Source: KEA3, GTEx.coexp library
Content: genes co-expressed with the kinase across GTEx samples

Co-expressed genes (300):
A2ML1, ABHD17C, ABTB3, ADGRF4, ADH7, ALDH3B2, ALS2CL, AQP3, ARF6, ARHGAP32, ARHGEF5, ATG9B, BAIAP2, BARX2, BICD2, BNIPL, C15orf62, C19orf33, C1orf116, C6orf132, CALML3, CAPN1, CAPNS2, CARD14, CBLC,
CCDC120, CCDC137, CD164L2, CDC42BPG, CDCP1, CDKN2B, CDS1, CELSR1, CERS3, CHMP4C, CIMAP2, CLCA2, CLIC3, CLTB, CNFN, CRABP2, CRB3, CRCT1, CRNN, CRYBG1, CRYBG2, CSTA, CWH43, CYSRT1, DAPL1,
DEGS2, DENND2C, DGKA, DHRS1, DSC2, DSC3, DSG1-AS1, DSG3, DTX2, DUOXA1, ECM1, EDAR, EFNA4, EHF, EIF6, EMP1, ENDOU, EPHA1, EPHA2, EPHB3, EPHX3, EPIST, EPS8L1, EPS8L2, ESPL1,
ESRP1, ESRP2, EVPL, EVPLL, FAABTP, FABP5, FAM135A, FERMT1, FGFBP1, FOXN1, FUT3, FUT6, FZD10, GALNT1, GBP6, GGT6, GID8, GIPC1, GJB2, GJB3, GJB5, GJB6, GLTP, GNA15, GPR157,
GPR78, GPR87, GRB7, GRHL1, GRHL2, GRHL3, GSDMC, GSTP1, HES2, HMGCR, HNRNPA1P33, HOXB1, IGSF3, IL18, IL1RN, IL20RB, IL36R, INAVA, IPPK, IQANK1, IRF6, IVL, JUP, KDF1, KLF3,
KLF5, KLK10, KLK11, KLK13, KLK8, KRT13, KRT15, KRT4, KRT5, KRT78, LAD1, LINC00958, LINC02178, LINC02560, LPAR5, LTB4R2, LY6D, LYPD2, LYPD3, MAB21L4, MAL, MAL2, MALL, MAPK13, MARK2,
MINK1, MIR205HG, MPZL2, MPZL3, MROH6, MUC21, MYO5B, N4BP3, NCCRP1, NECTIN1, NECTIN4, NIBAN2, NIPAL1, NLRX1, NMU, OR7E91P, OTOP3, OVOL1, PADI1, PARD6G, PAX9, PERP, PGLYRP3, PGLYRP4, PGM2,
PHACTR4, PHLDB3, PIGN, PITX1, PKP1, PKP3, PLA2G3, PLD1, PLD2, PLEKHN1, PPL, PPP1R13L, PRDM1, PROM2, PRRG4, PRSS27, PYM1, RAB10, RAB11A, RAB25, RAB27B, RAB38, RABGGTA, RAET1E, RAET1L,
RAPGEFL1, RARG, RASSF10, RBBP8NL, RCC2, RCOR1, RDH13, REEP4, RELCH, RHBDL2, RHCG, RHOD, RHOV, RIPK4, RNF222, RNF223, RNF225, RPS6KB2, S100A14, S100A16, SACK1A, SACK1B, SACK1C, SACK1G, SACK1H,
SCEL, SCRIB, SDC1, SDCBP2, SDR16C5, SDR42E1, SEMA3F, SERPINB13, SERPINB2, SERPINB5, SFN, SGPL1, SH2D3A, SH3GL1, SLC25A43, SLC27A4, SLC39A2, SLC61A1, SLURP1, SMAGP, SOWAHC, SOX15, SPINK5, SPINT1, SPPL3,
SPRR1A, SPRR3, SRD5A1, STAP2, STK24, STX19, SULT2B1, TACSTD2, TECR, TFAP2A, TFAP2C, TGM1, TGM3, TMEM134, TMEM154, TMEM184A, TMEM254, TMEM40, TMEM45B, TMEM79, TMOD3, TMPRSS11B, TMPRSS11BNL, TMPRSS11E, TMPRSS11F,
TMPRSS11GP, TMPRSS4, TP53AIP1, TP63, TPRG1, TPRXL, TRIM16, TRIM29, TTC22, TTC9, TTLL12, TUFT1, TXN, USH1G, VAV3, VPS4B, VSIG10L, WNT7B, ZBTB5, ZBTB7B, ZBTB7C, ZDHHC13, ZDHHC5, ZNF185, ZNF750
